stem cell factor receptor binding
Sus scrofa, Gene Ontology annotations

Binding to a stem cell factor receptor (SCFR), a type III transmembrane kinase receptor.

Identifier: GO:0005173
Synonyms: SCFR binding
Parent terms: is a cytokine receptor binding
Aspect: molecular function
Evidence codes: IEA electronic annotation

Genes annotated directly: enables, IEA (4):
- SPRED2 (sprouty related EVH1 domain containing 2)
- SH2B3 (SH2B adaptor protein 3)
- KITLG (KIT ligand)
- SPRED1 (sprouty related EVH1 domain containing 1)
